microRNA set: metanephric cortical collecting duct development (GO:0072219)
Species: Homo sapiens
Database: miEAA, GO Annotations indirect mature

microRNAs (5):
hsa-miR-106b-5p, hsa-miR-17-5p, hsa-miR-21-5p, hsa-miR-26b-5p, hsa-miR-93-5p
